Organism: Candida dubliniensis CD36
Source: Gene Ontology annotations
Aspect: molecular function
Evidence codes: IEA electronic annotation

Genes annotated directly: enables, IEA (10):
APN2 CD36_29920 CD36_30560 CD36_43080 CD36_60470 DNA2 EXO1 MRE11 RAD1 RAD2

Further genes annotated to more specific terms (26):
- CCR4 (CCR4-NOT core exoribonuclease subunit)
- CD36_06370
- CD36_06630 (uncharacterized protein)
- CD36_11570 (exosome catalytic subunit)
- CD36_11640 (putative 3'-5' exonuclease)
- CD36_11790 (mitochondrial 54S ribosomal protein mL57)
- CD36_25730 (uncharacterized protein)
- CD36_50310 (ribonuclease)
- CD36_53930 (uncharacterized protein)
- CD36_73050 (ATP-dependent RNA helicase)
- CD36_82740 (uncharacterized protein)
- CDL1 (Cdl1p)
- FPG1 (Fpg1p)
- IRE1 (bifunctional endoribonuclease/protein kinase)
- KEM1 (chromatin-binding exonuclease)
- MRPL3 (mitochondrial 54S ribosomal protein mL44)
- MSU1 (Msu1p)
- NTG1 (bifunctional N-glycosylase/AP lyase)
- POP2 (CCR4-NOT core DEDD family RNase subunit)
- RAT1 (ssRNA exonuclease)
- RBT7 (Rbt7p)
- REX3 (RNA exonuclease)
- RNH1 (Rnh1p)
- RNY11 (ribonuclease)
- RRP6 (exosome component 3'-5' exonuclease)
- SSD1 (mRNA-binding translational repressor)

GO term: nuclease activity
Catalysis of the cleavage of ester linkages within nucleic acids.
Identifier: GO:0004518
Parent terms: is a catalytic activity, acting on a nucleic acid
Child terms with annotated genes: endonuclease activity (17); exonuclease activity (15); DNA nuclease activity (8); RNA nuclease activity (20)
